MIR124-2HG
Homo sapiens, Enrichr library lncHUB lncRNA Co-Expression

Set type: genes whose expression correlates most with the named gene across public RNA-seq samples
Resource: https://amp.pharm.mssm.edu/lnchub/

Genes (100):
ADGRB3, ACTL6B, MAST1, FAM131B, CDH10, PPP2R2B, DLGAP1, TMOD2, PDZD4, CACNG7, NLGN2, C2orf80, SHISA7, CLASP2, BRSK2, UNC13A, SYN1, AMER2, SCN1A, PHYHIPL, HRH3, RAB6B, PNMA8C, PRRT2, MMD2,
DLG4, SCRT1, MYT1L, ASIC1, CYP46A1, SEPTIN3, PIANP, SYT16, JPH3, RTN1, TMEM151B, KCNJ9, BSN, ADAM22, MAP2, CELF5, SERP2, SMIM45, DRP2, NRSN1, SLC1A2, DNAJC6, B3GAT1, SNAP25, SH3GL2,
GRIN1, KIF3C, CAMKV, SNAP91, GPM6A, CACNG2, CDK5R1, ATCAY, SCN2A, KIF5C, STMN4, STX1B, CSPG5, TSPAN7, VXN, SCAMP5, ZDHHC22, SLITRK1, KIF21B, SNCB, SCN2B, PTPN5, LHFPL4, APBB1, KCNC1,
ELAVL3, RTP5, ATP6V1G2, NAP1L3, GRIA2, APC2, KIF3A, FXYD6, NRXN2, GNAO1, LRRTM2, SYT11, MAP1A, NRXN1, CADM2, GRIA3, LRRTM3, DNM3, GDAP1L1, CHN1, RTN3, ALDOC, CACNG8, APBA2, TTC9B
